Gene set: 15908647-SuppTable2
Species: Homo sapiens
Database: Harmonizome dataset GeneSigDB Published Gene Signatures
Study: PMID:15908647
Link: http://genesigdb.org/genesigdb/signaturedetail.jsp?signatureId=15908647-SuppTable2
Set type: PubMedID
Association: gene-PubMedID associations by PubMedID of publication reporting gene signature
Measurement: association by data aggregation

Genes (43):
- MCM4 (minichromosome maintenance complex component 4)
- MRPS11 (mitochondrial ribosomal protein S11)
- TIMM8B (translocase of inner mitochondrial membrane 8 homolog B)
- H2AZ2 (H2A.Z variant histone 2)
- CHD4 (chromodomain helicase DNA binding protein 4)
- OAZ2 (ornithine decarboxylase antizyme 2)
- CHURC1 (churchill domain containing 1)
- ENTR1 (endosome associated trafficking regulator 1)
- CDH12 (cadherin 12)
- CCN1 (cellular communication network factor 1)
- SYT1 (synaptotagmin 1)
- LSM7 (LSM7 homolog, U6 small nuclear RNA and mRNA degradation associated)
- EGR1 (early growth response 1)
- CKS1B (CDC28 protein kinase regulatory subunit 1B)
- ATP5ME (ATP synthase membrane subunit e)
- MTHFD2 (methylenetetrahydrofolate dehydrogenase (NADP+ dependent) 2, methenyltetrahydrofolate cyclohydrolase)
- CKS2 (CDC28 protein kinase regulatory subunit 2)
- RPL35 (ribosomal protein L35)
- FDPS (farnesyl diphosphate synthase)
- PSMA7 (proteasome 20S subunit alpha 7)
- SLC26A4 (solute carrier family 26 member 4)
- CEP41 (centrosomal protein 41)
- ASIP (agouti signaling protein)
- PRC1 (protein regulator of cytokinesis 1)
- CBL (Cbl proto-oncogene)
- WAC (WW domain containing adaptor with coiled-coil)
- ZNF596 (zinc finger protein 596)
- H3-3A (H3.3 histone A)
- MLLT10 (MLLT10 histone lysine methyltransferase DOT1L cofactor)
- MRPL36 (mitochondrial ribosomal protein L36)
- ARHGEF18 (Rho/Rac guanine nucleotide exchange factor 18)
- TNPO3 (transportin 3)
- EVI2B (ecotropic viral integration site 2B)
- PCBP2 (poly(rC) binding protein 2)
- SDF2 (stromal cell derived factor 2)
- POLR2H (RNA polymerase II, I and III subunit H)
- DMAC1 (distal membrane arm assembly component 1)
- NME1 (NME/NM23 nucleoside diphosphate kinase 1)
- CBX3 (chromobox 3)
- ATP5MF (ATP synthase membrane subunit f)
- CFH (complement factor H)
- H4C2 (H4 clustered histone 2)
- PHF8 (PHD finger protein 8)
